# MP_INCREASED_OSTEOCYTE_NUMBER

Organism: Mus musculus
Source: MSigDB 2026.2.Mm, Mammalian Phenotype Ontology

greater than average number of mature osteoblasts that have become embedded in the bone matrix (osteoid) in small cavities called lacunae and that extend cytoplasmic (dendritic) processes away from the cell body toward other osteocytes and neighboring cells in small channels called canaliculi

Members (5):
Naca Notch3 Suco Col1a2 Sost

Exact source: MP:0030482
